# GLIS3 (GLIS family zinc finger 3) (part 1 of 2)

Organism: Homo sapiens
Source: TFLink, small- and large-scale evidence

Targets (4499):
A1BG, AACS, AAGAB, AAMDC, AANAT, AATF, ABAT, ABCA2, ABCA4, ABCA5, ABCA7, ABCB6, ABCB8, ABCC3, ABCC6, ABCD4, ABHD12, ABHD13, ABHD16A, ABHD16B, ABI1, ABI2, ABL2, ABLIM2, ABR,
ABTB1, ACAA2, ACAD8, ACAD9, ACADSB, ACAN, ACAP1, ACAP3, ACBD3, ACBD4, ACBD5, ACBD6, ACBD7, ACE, ACHE, ACIN1, ACOT11, ACOT13, ACOT6, ACOT7, ACOX3, ACP7, ACRBP, ACSF2, ACSF3,
ACSL1, ACSL3, ACSM1, ACSS1, ACSS2, ACTB, ACTG1, ACTN1, ACTR1B, ACTR3, ACTRT2, ACVR1, ACVR1C, ACVRL1, ACY3, ACYP2, ADAM19, ADAM33, ADAM8, ADAMTS1, ADAMTS10, ADAMTS12, ADAMTS15, ADAMTS18, ADAMTS19,
ADAMTS7, ADAMTSL1, ADAMTSL2, ADAMTSL4, ADAMTSL5, ADAP1, ADAR, ADARB1, ADARB2, ADCY2, ADCY3, ADCY4, ADCY5, ADCY6, ADCY7, ADCY9, ADCYAP1, ADCYAP1R1, ADD2, ADGRA1, ADGRA3, ADGRB1, ADGRB2, ADGRB3, ADGRD2,
ADGRE2, ADGRG1, ADGRL1, ADIPOR1, ADNP, ADNP2, ADORA2A, ADORA2B, ADPGK, ADPRS, ADRA1A, ADSS1, ADSS2, AEBP1, AFAP1L2, AFDN, AFG3L2, AGAP3, AGBL5, AGO1, AGO2, AGPAT3, AGPS, AGR2, AGRN,
AGTRAP, AHCTF1, AHCY, AHDC1, AHNAK2, AHRR, AHSA2P, AIF1L, AIFM3, AIMP1, AIP, AJM1, AK1, AK9, AKAIN1, AKAP19, AKAP5, AKAP8, AKAP9, AKIRIN1, AKNA, AKT1, AKT2, ALAD, ALDH1L1,
ALDH3B1, ALDH4A1, ALDH7A1, ALDH9A1, ALG10, ALKAL2, ALKBH1, ALKBH2, ALPP, ALS2CL, ALYREF, AMDHD1, AMFR, AMH, AMHR2, AMIGO2, AMOTL2, AMPD2, AMZ1, ANAPC11, ANAPC4, ANAPC5, ANG, ANK1, ANK2,
ANK3, ANKAR, ANKFN1, ANKFY1, ANKH, ANKK1, ANKLE2, ANKMY2, ANKRD11, ANKRD13A, ANKRD13B, ANKRD13C, ANKRD13C-DT, ANKRD13D, ANKRD16, ANKRD18B, ANKRD24, ANKRD28, ANKRD33, ANKRD36, ANKRD50, ANKRD6, ANKRD60, ANKRD65, ANKS1B,
ANKZF1, ANO1, ANO10, ANO4, ANO7, ANO9, ANOS1, ANP32A, ANP32B, ANP32E, ANPEP, ANTXR2, ANTXRL, ANXA11, ANXA2, ANXA4, ANXA6, ANXA9, AOPEP, AP1B1, AP1G1, AP1M1, AP1S3, AP2A1, AP3B2,
AP4B1, AP4E1, AP5B1, APBA2, APBB1, APBB2, APC2, APCDD1, APCDD1L, APEH, APH1A, API5, APLF, APLP2, APOBEC3B, APOBEC3D, APOBEC3F, APOBEC3G, APOBEC3H, APOC3, APOLD1, APPBP2, AQP1, AQP11, AQP12A,
AQP12B, AQP3, AQP7, AR, ARAP1, ARC, ARFGAP2, ARFIP1, ARFRP1, ARHGAP1, ARHGAP12, ARHGAP22, ARHGAP23, ARHGAP24, ARHGAP27, ARHGAP32, ARHGAP33, ARHGAP4, ARHGAP44, ARHGAP45, ARHGAP8, ARHGDIG, ARHGEF1, ARHGEF10, ARHGEF10L,
ARHGEF11, ARHGEF12, ARHGEF15, ARHGEF16, ARHGEF19, ARHGEF2, ARHGEF25, ARHGEF37, ARHGEF39, ARHGEF4, ARHGEF40, ARHGEF7, ARHGEF9, ARK2C, ARL4C, ARL6IP1, ARL8A, ARMC6, ARMH3, ARPC4, ARPC4-TTLL3, ARPC5, ARPP19, ARRB1, ARRB2,
ARRDC1, ARRDC2, ARSI, ARSK, ARVCF, ASB1, ASB18, ASB2, ASIC1, ASIC3, ASL, ASMTL, ASPDH, ASPG, ASPHD1, ASPHD2, ASPSCR1, ASS1, ASTN2, ASXL1, ATAD5, ATF1, ATF2, ATF3, ATF4,
ATF5, ATG10, ATG101, ATG16L1, ATG16L2, ATG4B, ATG4D, ATG5, ATG9A, ATG9B, ATIC, ATL1, ATP11A, ATP12A, ATP13A1, ATP1A2, ATP1A3, ATP1B2, ATP23, ATP2A1, ATP2A3, ATP2B2, ATP2C2, ATP5F1D, ATP5MJ,
ATP5PD, ATP5PF, ATP6V0A4, ATP6V0C, ATP6V1B1, ATP6V1G2, ATP6V1G2-DDX39B, ATP8A1, ATP8B2, ATR, ATRN, ATXN10, ATXN1L, ATXN2L, ATXN7, AURKAIP1, AURKB, AUTS2, AVP, AVPR1B, AVPR2, AXIN2, B3GALT5, B3GAT1, B3GAT2,
B3GNT2, B3GNT4, B3GNT5, B3GNT7, B4GALNT3, B4GALNT4, B4GALT2, B4GALT3, B4GALT5, B4GALT6, B9D1, BACE1, BACE2, BAD, BAHCC1, BAHD1, BAIAP2L2, BAIAP3, BAMBI, BANK1, BAP1, BAP18, BARHL1, BARX2, BATF2,
BAZ1B, BAZ2B, BBC3, BBS12, BBX, BCAM, BCAR1, BCAR3, BCKDK, BCL11A, BCL2L1, BCL3, BCL6, BCL9, BCL9L, BCOR, BCR, BDH1, BDKRB2, BDNF, BEND6, BFSP1, BGN, BHLHE40, BICD1,
BICDL2, BICRAL, BID, BIK, BIN1, BIN3, BIRC5, BIRC7, BLCAP, BLOC1S2, BLOC1S6, BLVRB, BMI1, BMP1, BMP2K, BMP4, BMP7, BMP8B, BMPER, BNC1, BNC2, BNIP1, BNIP3L, BOC, BOK,
BOP1, BORCS8, BPTF, BRAT1, BRCA1, BRD1, BRD2, BRF1, BRF2, BRI3, BRINP2, BRME1, BRSK2, BRWD1, BSCL2, BTBD3, BTBD6, BZW1, BZW2, C10orf105, C11orf16, C11orf96, C11orf98, C13orf46, C15orf61,
C18orf21, C19orf67, C19orf84, C19orf85, C1orf159, C1orf53, C1orf56, C1orf94, C1QL3, C1QL4, C1QTNF1, C1QTNF6, C1QTNF8, C1RL, C2, C20orf141, C20orf144, C20orf204, C21orf58, C2CD2L, C2CD3, C2CD4B, C2orf76, C3, C6orf136,
C7orf25, C8G, C8orf33, C8orf58, C9orf78, CA11, CA14, CABCOCO1, CABIN1, CABLES1, CABP1, CACHD1, CACNA1A, CACNA1H, CACNA1S, CACNA2D4, CACNB1, CACNG5, CACNG8, CACTIN, CALB2, CALHM1, CALHM2, CALM1, CALM2,
CALM3, CALML4, CALML5, CALY, CAMK1D, CAMK2A, CAMK2B, CAMK2G, CAMK2N1, CAMK2N2, CAMKK1, CAMP, CAMTA1, CAMTA2, CAP2, CAPN1, CAPN15, CAPN2, CAPRIN2, CAPS, CAPS2, CAPZB, CARD10, CARD11, CARHSP1,
CARMIL1, CARMIL2, CARS1, CARS2, CASKIN2, CASP7, CASP9, CASQ1, CAST, CASTOR1, CASTOR3P, CASZ1, CATIP, CATSPER4, CATSPERG, CAV1, CBARP, CBFA2T3, CBLL1, CBLN4, CBX3, CBX4, CBX5, CBX8, CCDC106,
CCDC12, CCDC120, CCDC124, CCDC150, CCDC154, CCDC169, CCDC174, CCDC18, CCDC190, CCDC24, CCDC28B, CCDC3, CCDC33, CCDC38, CCDC57, CCDC60, CCDC78, CCDC85C, CCDC88A, CCDC88B, CCDC97, CCDC9B, CCER2, CCHCR1, CCKBR,
CCN1, CCN2, CCNA1, CCNB1IP1, CCND1, CCND3, CCNE1, CCNG2, CCNI, CCNI2, CCNL1, CD109, CD151, CD19, CD24, CD247, CD248, CD276, CD59, CD63, CD7, CD79B, CD81, CD8B, CD93,
CDC14B, CDC25A, CDC25C, CDC34, CDC42EP1, CDC42EP3, CDC42EP4, CDCP2, CDH22, CDH23, CDH3, CDHR5, CDIPT, CDK10, CDK12, CDK16, CDK17, CDK18, CDK2AP1, CDK3, CDK4, CDK5R2, CDK6, CDK9, CDKN1A,
CDKN1B, CDKN1C, CDKN2A, CDKN2AIP, CDKN3, CDR2, CDR2L, CDT1, CDX1, CDYL2, CEACAM8, CEBPE, CEBPG, CECR2, CEL, CELF4, CELF6, CELSR1, CELSR3, CENPBD1P, CENPI, CENPM, CENPT, CEP112, CEP120,
CEP131, CEP164, CEP170, CEP295NL, CEP57, CEP95, CER1, CERCAM, CERS2, CERS4, CERT1, CFAP100, CFAP144, CFAP157, CFAP20DC, CFAP221, CFAP298, CFAP46, CFAP52, CFAP65, CFAP68, CFAP74, CFAP97, CFD, CFL1,
CFP, CGB7, CGN, CGNL1, CHAD, CHAF1A, CHCHD10, CHCT1, CHD1, CHD2, CHD4, CHD5, CHD9, CHID1, CHIT1, CHKA, CHKB, CHL1, CHMP2A, CHMP7, CHN1, CHODL, CHRD, CHRM1, CHRNA4,
CHRNB1, CHRNB4, CHRND, CHRNG, CHST1, CHST6, CHTF8, CIB2, CIBAR2, CIC, CILP, CIMIP2A, CIMIP5, CINP, CIP2A, CIRBP, CIROZ, CIT, CITED4, CIZ1, CKAP2L, CKB, CKM, CLASP1, CLCF1,
CLCN1, CLCN2, CLCN4, CLCN6, CLDN10, CLDN14, CLDN15, CLDN19, CLDN3, CLDN4, CLDN5, CLDND2, CLEC11A, CLEC18B, CLEC18C, CLEC4D, CLIC3, CLIC4, CLK2, CLMB, CLMP, CLOCK, CLPB, CLPSL2, CLPTM1L,
CLSTN3, CLTA, CLTB, CLTCL1, CLU, CLUH, CLVS2, CLXN, CMIP, CMTR1, CNBD2, CNKSR1, CNN1, CNN3, CNOT12, CNOT7, CNTFR, CNTNAP2, CNTNAP5, CNTROB, COA5, COA6, COBL, COCH, COG8,
COIL, COL13A1, COL16A1, COL18A1, COL1A1, COL20A1, COL22A1, COL23A1, COL24A1, COL25A1, COL27A1, COL2A1, COL5A1, COL6A1, COL6A2, COL7A1, COL9A2, COL9A3, COPE, COPRS, COPS5, COPS7B, COPZ1, COQ5, COQ8A,
COQ8B, CORO1A, CORO1B, CORO1C, CORO2A, CORO7, CORO7-PAM16, COXFA4, COXFA4L3, CP, CPA1, CPAMD8, CPD, CPLX1, CPLX2, CPNE2, CPNE7, CPSF2, CPSF4L, CPT1C, CR2, CRABP1, CRABP2, CRACD, CRACDL,
CRACR2B, CRELD2, CREM, CRHR1, CRHR2, CRIP2, CRIP3, CRIPAK, CRIPTO, CRISPLD1, CRK, CRLF1, CRMP1, CROCC, CRTAC1, CRX, CRYBA2, CRYBG1, CRYGN, CRYZ, CSAD, CSDC2, CSGALNACT1, CSKMT, CSNK1A1,
CSNK1E, CSNK1G2, CSNK2A1, CSNK2A2, CSPP1, CSRNP1, CST2, CSTPP1, CT62, CTBP2, CTCFL, CTDP1, CTDSP1, CTHRC1, CTIF, CTNNA2, CTNNB1, CTNND2, CTNS, CTPS2, CTRB1, CTSA, CTSC, CTSK, CTSZ,
CTTN, CTTNBP2, CTTNBP2NL, CTU2, CUEDC1, CUEDC2, CUL1, CUL3, CUX1, CUZD1, CWH43, CXADR, CXCL12, CXCR4, CXXC1, CXXC4, CXXC5, CYB561, CYB5R2, CYB5R3, CYBC1, CYFIP1, CYGB, CYP11A1, CYP26A1,
CYP2W1, CYRIB, CYS1, CYTL1, CYYR1, D2HGDH, DAAM1, DAB1, DAB2IP, DACT2, DAG1, DALRD3, DAND5, DAO, DAPK2, DAZAP1, DAZL, DBH, DBI, DBNDD1, DBP, DCAF15, DCAF17, DCAF4, DCAF6,
DCLK2, DCLRE1B, DCP1B, DCPH1, DCTPP1, DCUN1D1, DCUN1D4, DDA1, DDAH2, DDI2, DDIT4L, DDOST, DDR1, DDX11, DDX19A, DDX31, DDX39A, DDX3X, DDX5, DDX51, DDX52, DDX54, DDX6, DEGS2, DELE1,
DENND11, DENND1A, DENND1C, DENND2B, DENND4B, DENND5A, DEPP1, DERPC, DEUP1, DEXI, DGAT1, DGKQ, DHDDS, DHRS12, DHRS13, DHRS4L2, DHRSX, DHX29, DHX35, DHX36, DHX37, DIP2C-AS1, DIPK1A, DIPK1B, DIPK1C,
DIS3L2, DIXDC1, DLG1, DLG4, DLG5, DLGAP1, DLGAP3, DLGAP4, DLK1, DLL3, DLL4, DLX1, DLX4, DMRT1, DMRT2, DMRT3, DMTN, DNAH1, DNAH10, DNAH3, DNAH7, DNAI3, DNAJA2, DNAJA3, DNAJB11,
DNAJB2, DNAJB6, DNAJC2, DNAJC4, DNAJC7, DNASE1, DNHD1, DNLZ, DNM1, DNM2, DNMBP, DNMT3A, DNMT3B, DNMT3L, DOC2A, DOC2B, DOCK2, DOCK6, DOCK7, DOCK8, DOCK9, DOHH, DOK1, DOK2, DOK4,
DOK7, DOP1B, DOT1L, DPCD, DPEP1, DPF1, DPF3, DPH7, DPP6, DPP7, DPY19L1, DPY19L2, DPY19L4, DPYSL2, DPYSL5, DRAM1, DRC11, DRC3, DRC4, DRC8, DRC9, DRD4, DRG1, DRG2, DRGX,
DSCAML1, DSG2, DST, DSTN, DTWD2, DTX1, DTX4, DUSP1, DUSP14, DUSP16, DUSP22, DUSP26, DUSP3, DUSP4, DUSP6, DUSP7, DUSP8, DUSP9, DYM, DYNC1LI2, DYNC2I1, DYNC2I2, DYNLL1, DYNLL2, DYNLT5,
DYRK1B, DYRK2, DYRK4, DYSF, DZIP3, EAF1, EARS2, EBAG9, EBF4, EBI3, EBNA1BP2, ECE1, ECH1, ECHDC2, ECHDC3, ECI2, ECM1, EDAR, EDEM1, EDN3, EDNRB, EEA1, EED, EEF1A1, EEF1A2,
EEF1D, EEFSEC, EEIG1, EEPD1, EFCAB13, EFCAB14, EFEMP1, EFEMP2, EFHC2, EFHD2, EFNA1, EGFL7, EGFR, EGLN2, EGLN3, EGR2, EHD1, EHMT1, EHMT2, EIF2AK1, EIF2B5, EIF2D, EIF3B, EIF3E, EIF3I,
EIF3J, EIF3K, EIF4A1, EIF4B, EIF4E1B, EIF4G1, EIF6, ELANE, ELAVL1, ELF2, ELF5, ELFN2, ELK3, ELL, ELL3, ELN, ELOVL1, ELP2, EMC3, EMID1, EMILIN1, EMILIN2, EMILIN3, EML2, EML3,
EML6, EMX1, ENAH, ENC1, ENDOU, ENDOV, ENGASE, ENO3, ENOSF1, ENTPD6, ENTPD8, EPB41L1, EPB41L3, EPB41L4A, EPB41L4B, EPC1, EPCAM, EPHA1, EPHA10, EPHA2, EPHB1, EPHB4, EPHX1, EPN2, EPN3,
EPO, EPS8L1, EPS8L2, EPS8L3, EPSTI1, ERBB2, ERBB3, ERC1, ERC2, ERCC1, ERF, ERFE, ERICH1, ERICH4, ERMAP, ERN2, ERP44, ERRFI1, ERV3-1, ESCO1, ESPL1, ESPN, ESR2, ESRP1, ETFB,
ETNK2, ETV3, ETV4, ETV6, EVA1B, EVC, EVC2, EVI5L, EVPL, EVX1, EWSR1, EXD2, EXD3, EXOC3, EXOC3L1, EXOC3L4, EXOC7, EXOG, EXOSC4, EXT1, EXTL2, EYA1, EZR, F12, F13A1,
F2RL3, F7, FAAP20, FABP3, FADD, FADS1, FADS2, FADS3, FAHD1, FAM110A, FAM117B, FAM120B, FAM120C, FAM131A, FAM131C, FAM13C, FAM149A, FAM161A, FAM163A, FAM167A, FAM174C, FAM181B, FAM182B, FAM193A, FAM20B,
FAM20C, FAM222A, FAM222B, FAM229A, FAM237A, FAM3A, FAM53C, FAM76B, FAM78B, FAM81A, FAM89A, FAN1, FANCA, FARP1, FARSB, FASTK, FASTKD3, FAT1, FAXC, FBF1, FBLIM1, FBLN1, FBLN2, FBN2, FBN3,
FBRS, FBRSL1, FBXL15, FBXL19, FBXL20, FBXL8, FBXO10, FBXO17, FBXO24, FBXO32, FBXO33, FBXO34, FBXO41, FBXO43, FBXO46, FBXO48, FBXO7, FBXW4, FBXW5, FCHO1, FCHSD1, FCN3, FDXACB1, FEM1A, FER,
FERMT1, FERMT3, FERRY3, FEV, FEZ1, FGD3, FGF11, FGF12, FGF17, FGF2, FGF8, FGF9, FGFR1, FGFR3, FGFR4, FGFRL1, FHAD1, FHIP2B, FHL1, FHL3, FHOD1, FIBCD1, FIG4, FIGN, FIGNL1,
FIS1, FJX1, FKBP2, FKBP4, FKBPL, FKRP, FLAD1, FLII, FLNA, FLNC, FLT3LG, FLYWCH1, FMC1, FMNL1, FNBP1, FNBP1L, FNDC10, FNDC11, FNDC5, FNIP2, FNTA, FOS, FOXA3, FOXB2, FOXE1,
FOXF1, FOXF2, FOXI1, FOXI2, FOXL1, FOXN1, FOXN3, FOXO1, FOXO3, FOXO4, FOXP4, FPGS, FRAS1, FRAT1, FREY1, FRG1, FRMPD4, FRS3, FRY, FSCN1, FSD1, FSIP1, FSTL1, FSTL3, FTCD,
FTH1, FUOM, FURIN, FUS, FUT3, FUT9, FXR1, FXYD1, FXYD2, FXYD3, FXYD4, FXYD7, FYN, FZD10, FZD5, FZD7, FZR1, G0S2, G3BP1, G6PC3, GAA, GABARAP, GABBR2, GABRA5, GABRB1,
GABRB3, GABRD, GABRG3, GABRP, GADL1, GAK, GAL3ST1, GALC, GALNS, GALNT10, GALNT17, GALNT18, GALNT3, GALNT9, GALNTL5, GAMT, GAP43, GAPDH, GAS2L1, GAS2L2, GAS7, GATA2, GATA3, GATA4, GATAD2A,
GATAD2B, GATM, GBA1, GBX2, GCC2, GCGR, GCH1, GCHFR, GCLM, GCN1, GCNT2, GCNT3, GDF10, GDF15, GDF9, GDPD2, GDPD5, GEMIN2, GEMIN7, GEMIN8, GEN1, GET3, GET4, GFER, GFI1,
GFI1B, GFPT2, GFRA2, GFRA3, GGA1, GGA3, GGACT, GGH, GGT1, GGT7, GINS4, GIPC1, GIPC3, GIT1, GJA4, GJB6, GLI2, GLI3, GLIPR2, GLIS1, GLS2, GLUD1, GLUL, GMDS, GMPPA,
GNA15, GNAI2, GNAL, GNAQ, GNAS, GNE, GNG3, GNG4, GNG8, GNL1, GNPTG, GOLGA5, GOLGA8B, GOLM1, GON7, GOT1L1, GPATCH11, GPATCH4, GPBP1L1, GPC1, GPC4, GPCPD1, GPD1L, GPD2, GPHA2,
GPIHBP1, GPM6B, GPR137, GPR139, GPR146, GPR156, GPR162, GPR19, GPR20, GPR26, GPR35, GPR37L1, GPR39, GPR55, GPR6, GPR68, GPR78, GPRC5B, GPRC5C, GPS1, GPSM1, GPSM2, GPSM3, GPT, GRAMD1A,
GRAMD1B, GRAMD4, GRAP2, GRB10, GRB14, GRB2, GRB7, GREB1, GREP1, GRHL3, GRIA4, GRID2, GRID2IP, GRIFIN, GRIN1, GRIN3B, GRINA, GRK6, GRM2, GRM3, GRM4, GRM6, GRM7, GRPEL2, GRSF1,
GSDMD, GSDME, GSE1, GSG1L, GSN, GSPT1, GSR, GSTCD, GSTK1, GSTM2, GSTP1, GTF2IRD1, GTPBP1, GUCY1A1, GUCY1B1, GUSB, GYG2, GZMM, H1-0, H2AC20, H2BC21, H2BC4, H3-3A, H4C1, HAAO,
HACD2, HAGH, HAGHL, HAPLN1, HAPLN2, HAS3, HAUS7, HAUS8, HBP1, HBQ1, HBS1L, HCFC1, HCFC1R1, HCRT, HDAC1, HDAC10, HDAC2, HDAC4, HDAC5, HDAC6, HDAC7, HDGF, HDGFL2, HDLBP, HEATR5B,
HEBP2, HECTD4, HEG1, HELZ2, HEMK1, HERC6, HERPUD1, HES3, HES4, HES5, HESX1, HEXA, HEXIM2, HEYL, HHATL, HIBCH, HIF3A, HIP1, HIP1R, HIPK1, HIRIP3, HIVEP1, HIVEP2, HK1, HLA-DMA,
HLA-DQA1, HLCS, HLF, HMBS, HMCES, HMCN2, HMG20A, HMG20B, HMGB1, HMGXB3, HMX3, HNF1B, HNF4G, HNRNPA0, HNRNPA2B1, HNRNPL, HNRNPLL, HNRNPM, HNRNPUL1, HOATZ, HOMER2, HOMER3, HOMEZ, HOOK2, HORMAD2,
HOXA4, HOXA7, HOXC10, HOXC13, HOXD11, HOXD13, HOXD3, HPD, HPN, HPS6, HR, HRCT1, HRK, HS1BP3, HS2ST1, HS6ST1, HS6ST2, HS6ST3, HSD11B1L, HSD17B1, HSD17B14, HSD17B4, HSD17B8, HSD3B7, HSPA12A,
HSPA12B, HSPA5, HSPB6, HSPB7, HSPG2, HTR5A, HTR6, HTRA1, HUNK, HVCN1, HYAL1, HYAL2, HYAL3, HYCC2, HYI, HYPK, IARS2, IBA57, ID2, ID4, IDH1, IDH2, IDH3A, IDUA, IER2,
IER3, IER5L, IFFO1, IFI16, IFI27, IFITM5, IFNAR2, IFNGR2, IFNLR1, IFRD1, IFT122, IFT38, IFT54, IFT70A, IGDCC3, IGDCC4, IGF2, IGF2BP1, IGF2BP3, IGF2R, IGFALS, IGFBP3, IGFBP5, IGFL4, IGFN1,
IGLC7, IGLL1, IGLV1-36, IGLV1-44, IGLV1-47, IGLV11-55, IGLV3-32, IGLV7-43, IGLV7-46, IGSF11, IGSF22, IGSF8, IGSF9, IGSF9B, IHH, IKZF2, IKZF5, IL11, IL12RB1, IL15, IL17C, IL17RC, IL17REL, IL18BP, IL1R1,
IL2RB, IL3, IL34, IL4I1, IL5, IL6, ILDR2, ILF2, ILF3, IMPDH1, IMPG1, INAFM2, INAVA, INF2, ING1, ING2, ING4, INHA, INHBA, INIP, INMT, INO80E, INPP5B, INPP5F, INPP5J,
INPPL1, INS, INS-IGF2, INSC, INSIG1, INSM1, INSRR, INSYN1, INTS11, INTS12, INTS14, INTS3, INTS5, INTS7, INVS, IPO13, IQCH, IQGAP2, IQSEC1, IQSEC2, IQSEC3, IRAG1, IRAK1, IRF2BP1, IRF5,
IRF7, IRF8, IRF9, IRGQ, IRS2, IRX6, ISCA1, ISCA2, ISG15, ISG20, ISL1, IST1, ISYNA1, ITGA11, ITGA4, ITGA5, ITGA8, ITGB1, ITGB2, ITGB4, ITGB5, ITIH1, ITM2C, ITPK1, ITPR2,
ITPR3, ITPRIP, ITPRIPL2, ITSN2, JADE2, JAG1, JAG2, JAK3, JAKMIP2, JARID2, JAZF1, JDP2, JMJD1C, JOSD1, JPH1, JPH3, JPH4, JUN, JUND, JUP, KANK1, KANK2, KANK4, KAT2B, KAT6A,
KATNB1, KATNIP, KAZALD1, KBTBD2, KCNA1, KCNA2, KCNA3, KCNA5, KCNAB2, KCNB1, KCNB2, KCNC4, KCND1, KCNF1, KCNH1, KCNH2, KCNH3, KCNH6, KCNH8, KCNIP4, KCNJ11, KCNJ5-AS1, KCNJ8, KCNK5, KCNMA1,
KCNN1, KCNQ1, KCNQ2, KCNQ3, KCNS1, KCNS2, KCNS3, KCNT1, KCNV1, KCP, KCTD1, KCTD11, KCTD15, KCTD17, KCTD2, KCTD7, KCTD8, KDELR1, KDELR3, KDF1, KDM2A, KDM2B, KDM3B, KDM5B, KDM6A,
KDR, KEAP1, KHDC1, KHNYN, KHSRP, KIAA0040, KIAA0753, KIAA0930, KIAA1217, KIAA1671, KIAA2012, KIF12, KIF13A, KIF17, KIF1A, KIF21A, KIF21B, KIF2C, KIF3A, KIF5C, KIF9, KIFC2, KIFC3, KIRREL1, KIRREL2,
KISS1R, KITLG, KLC3, KLF10, KLF13, KLF3, KLF4, KLHDC2, KLHDC7A, KLHL11, KLHL13, KLHL17, KLHL18, KLHL20, KLHL21, KLHL23, KLHL25, KLHL29, KLHL42, KLHL5, KLHL9, KLK1, KLK11, KLK13, KLK4,
KLK5, KLK6, KLRG1, KMT2A, KMT2B, KMT2C, KMT5C, KNDC1, KPNA2, KRABD3, KREMEN2, KRT15, KRT16, KRT17, KRT18, KRT19, KRT8, KRT80, KRT85, KRT86, KRTAP10-10, KRTAP10-11, KRTAP10-2, KRTAP12-3, KRTAP2-1,
KRTAP2-2, KRTAP5-5, KRTDAP, KSR1, KY, L3MBTL2, LACTB2, LAG3, LAMA3, LAMA5, LAMB1, LAMB2, LAMB3, LAMC2, LAMP1, LAMTOR1, LAMTOR2, LANCL3, LARP1, LARP6, LARS1, LAT2, LATS2, LBH, LBHD2,
LBR, LBX1, LCAT, LCK, LCN12, LCN6, LCN9, LCNL1, LCOR, LCORL, LCTL, LDB1, LDB3, LDHD, LDLRAD2, LDLRAD3, LDLRAD4, LEFTY2, LEMD1, LEMD2, LENG8, LEPROTL1, LFNG, LGI4, LGR6,
LHFPL5, LHX1, LHX4, LHX5, LHX9, LIAT1, LIF, LIG4, LILRA2, LILRB1, LILRB2, LILRB3, LIMCH1, LIMD2, LIMK1, LIMK2, LIMS2, LIN28A, LIN28B, LIN37, LIN54, LIN7A, LIN7B, LINGO1, LKAAEAR1,
LLGL1, LLGL2, LLPH, LMAN1L, LMBRD2, LMCD1, LMF1, LMF2, LMLN, LMNA, LMNB1, LMNTD2, LMO4, LMO7, LMTK1, LNX1, LOC102724159, LOC400499, LONRF1, LONRF3, LOXHD1, LOXL2, LOXL3, LPAR2, LPCAT1,
LPCAT4, LPGAT1, LPIN3, LRATD2, LRCH1, LRCH4, LRFN4, LRIG1, LRIG2, LRP1, LRP3, LRP5, LRP6, LRP8, LRRC10B, LRRC14, LRRC23, LRRC24, LRRC26, LRRC27, LRRC32, LRRC43, LRRC46, LRRC47, LRRC49,
LRRC4B, LRRC52, LRRC55, LRRC71, LRRC74B, LRRC75A, LRRC8A, LRRC8B, LRRC8E, LRRC9, LRRD1, LRRFIP1, LRRN1, LRRN2, LSG1, LSM14B, LSM3, LSM4, LSMEM2, LSP1, LSR, LTBP3, LTBP4, LTBR, LTC4S,
LTF, LURAP1, LURAP1L, LUZP1, LY6E, LY6G6D, LY6G6E, LY6H, LYL1, LYPD1, LYPD2, LYPD6, LYPD6B, LYPLA1, LZIC, LZTFL1, LZTR1, LZTS2, LZTS3, MAB21L4, MACF1, MACROD1, MAD1L1, MAD2L1BP, MADCAM1,
MADD, MAFA, MAFF, MAFG, MAFK, MAGEC1, MAGED1, MAGI2, MAK16, MALL, MAMDC4, MAN1A2, MAN1C1, MAN2A2, MAN2B1, MAN2B2, MANBAL, MAOA, MAP2K1, MAP2K5, MAP2K7, MAP3K10, MAP3K11, MAP3K3, MAP3K5,
MAP3K9, MAP4K1, MAP4K2, MAP4K4, MAP4K5, MAP7D1, MAP7D3, MAPK10, MAPK12, MAPK13, MAPK15, MAPK3, MAPK4, MAPK8, MAPK8IP1, MAPK8IP2, MAPK8IP3, MAPKBP1, MAPT, MARCHF4, MARCHF6, MARCHF7, MARCHF8, MARCHF9, MARCKSL1,
MARK3, MARK4, MAST3, MAST4, MATK, MAU2, MAZ, MBD2, MBD6, MBNL3, MBOAT2, MBP, MBTD1, MCAM, MCCC1, MCF2L, MCF2L2, MCL1, MCOLN2, MCPH1, MCRIP2, MDFI, MDGA1, MDK, MDM4,
MDS2, ME1, ME2, MECP2, MECR, MED12L, MED14, MED15, MED24, MED6, MEF2A, MEF2B, MEF2C, MEF2D, MEGF6, MEGF8, MEIS2, MEIS3, MELK, MELTF, MEPCE, METRNL, METTL1, METTL16, METTL3
